Organism: Macaca mulatta
Source: Gene Ontology annotations
Aspect: biological process
Evidence codes: IEA electronic annotation

Genes annotated directly (1):
- SIX3 (SIX homeobox 3): involved in, IEA

GO term: forebrain dorsal/ventral pattern formation
The formation of specific regional progenitor domains along the dorsal-ventral axis in the developing forebrain.
Identifier: GO:0021798
Synonyms: forebrain dorsal-ventral pattern formation; forebrain dorsoventral pattern formation
Parent terms: is a dorsal/ventral pattern formation; part of forebrain regionalization
